MP_INVERSE_SITUS_OF_GREAT_INTRATHORACIC_ARTERIES
Mus musculus, MSigDB 2026.2.Mm, Mammalian Phenotype Ontology

anomaly in the asymmetry of the large arteries of the thoracic region (aorta, pulmonary arteries, common carotid arteries, subclavian arteries) such that these structures on both the left and right side have the morphology normally seen on the opposite side of the body

Exact source: MP:0013982

Members (5):
- B9d2 (B9 protein domain 2)
- Cfap53 (cilia and flagella associated protein 53)
- Polb (polymerase (DNA directed), beta)
- Rpgrip1l (Rpgrip1-like)
- Sh3pxd2a (SH3 and PX domains 2A)
